Phenotype: lateral plate mesoderm
Species: Danio rerio
Database: ZFIN single-gene phenotypes, by affected structure or process
Identifier: ZFA:0000121
Synonyms: lateral plate; LPM
Parent terms: is a mesoderm
Child terms with annotated genes: anterior lateral plate mesoderm (28); posterior lateral plate mesoderm (19)
Aspect: zebrafish anatomy

Genes whose perturbation gives this phenotype (91):
- abcc4 (ATP binding cassette subfamily C member 4 (PEL blood group)): (determination of left/right asymmetry in lateral mesoderm decreased process quality) WT + MO1-abcc4 ZDB-PUB-140901-1; (determination of left/right asymmetry in lateral mesoderm decreased process quality) abcc4<zf560/zf560> ZDB-PUB-140901-1; (bilateral symmetry) abcc4<zf560/zf560> ZDB-PUB-140901-1
- adsl (adenylosuccinate lyase): (spatial pattern) AB/EKW + MO1-adsl ZDB-PUB-220209-9; (increased distribution) AB/EKW + MO1-adsl ZDB-PUB-220209-9
- akap12b (A-kinase anchoring protein 12b): (right side spatial pattern) WT + MO2-akap12b ZDB-PUB-190807-13
- aldh1a2 (aldehyde dehydrogenase 1 family, member A2): (physical object quality) aldh1a2<i26/i26> ZDB-PUB-011002-4
- apela (apelin receptor early endogenous ligand): (right side mislocalised) AB + MO1-apela ZDB-PUB-190622-4; (absent) AB + MO1-apela ZDB-PUB-190622-4
- apln (apelin): (absent) AB + MO1-apln ZDB-PUB-190622-4; (right side mislocalised) AB + MO1-apln ZDB-PUB-190622-4
- aplnra (apelin receptor a): (right side mislocalised) AB + MO1-aplnra ZDB-PUB-190622-4; (absent) AB + MO1-aplnra ZDB-PUB-190622-4
- aplnrb (apelin receptor b): (absent) AB + MO1-aplnrb ZDB-PUB-190622-4; (right side mislocalised) AB + MO1-aplnrb ZDB-PUB-190622-4
- arl13b (ARF like GTPase 13B): (bilateral symmetry) WT + MO1-arl13b ZDB-PUB-091120-47
- atr (ATR checkpoint kinase): (mislocalised) WT + MO1-atr ZDB-PUB-160226-15; (right side mislocalised) WT + MO1-atr ZDB-PUB-160226-15
- birc5a (baculoviral IAP repeat containing 5a): (angioblastic mesenchymal cell cellular motility) y1Tg + MO1-birc5a ZDB-PUB-090330-14
- birc5b (baculoviral IAP repeat containing 5b): (angioblastic mesenchymal cell cellular motility) y1Tg + MO1-birc5b ZDB-PUB-090330-14
- cacna1db (calcium voltage-gated channel subunit alpha1 Db): (spatial pattern) AB + MO1-cacna1db ZDB-PUB-221203-7
- carmil3 (capping protein regulator and myosin 1 linker 3): (spatial pattern) carmil3<stl413/stl413> (AB/TU) ZDB-PUB-211003-6; (right side mislocalised) carmil3<stl413/stl413> (AB/TU) ZDB-PUB-211003-6; (spatial pattern) carmil3<sa19830/sa19830> (AB/TU) ZDB-PUB-211003-6; 1 more
- ccdc32 (coiled-coil domain containing 32): (mislocalised) WT + CRISPR2-ccdc32 ZDB-PUB-200422-157; (spatial pattern) WT + CRISPR1-ccdc32 ZDB-PUB-200422-157; (mislocalised) WT + CRISPR1-ccdc32 ZDB-PUB-200422-157; 1 more
- cdon (cell adhesion associated, oncogene regulated): (spatial pattern) cdon<cdz1/cdz1> (AB) ZDB-PUB-240906-14; (right side mislocalised) cdon<cdz1/cdz1> (AB) ZDB-PUB-240906-14; (spatial pattern) AB + MO1-cdon ZDB-PUB-240906-14; 1 more
- cdx4 (caudal type homeobox 4): (increased distribution) cdx4<tv205c/tv205c> (TU) ZDB-PUB-110511-6
- cenpf (centromere protein F): (absent) AB/TL + MO2-cenpf ZDB-PUB-170214-231; (right side mislocalised) AB/TL + MO2-cenpf ZDB-PUB-170214-231
- cep162 (centrosomal protein 162): (right side mislocalised) AB + MO1-cep162 + MO4-tp53 ZDB-PUB-170525-4
- cfap53 (cilia and flagella associated protein 53): (right side mislocalised) cfap53<hu10478/hu10478> ZDB-PUB-151105-3; (determination of left/right asymmetry in lateral mesoderm decreased process quality) cfap53<hu10478/hu10478> ZDB-PUB-151105-3; (spatial pattern) cfap53<zf676/zf676> ZDB-PUB-151106-10; 1 more
- cftr (CF transmembrane conductance regulator): (decreased amount) AB + MO6-cftr ZDB-PUB-180223-25; (decreased amount) cftr<scu102/+> ZDB-PUB-180223-25; (decreased distribution) cftr<scu102/+> ZDB-PUB-180223-25; 1 more
- chrd (chordin): (increased width) chrd<tm84/tm84> ZDB-PUB-970210-8
- cirop (ciliated left-right organizer metallopeptidase): (spatial pattern) cirop<imb10/imb10> (AB) ZDB-PUB-211216-8
- cnpy1 (canopy FGF signaling regulator 1): (bilateral symmetry) WT + MO1-cnpy1 ZDB-PUB-110609-42
- cntrob (centrobin, centriole duplication and spindle assembly protein): (right side mislocalised) WT + MO1-cntrob ZDB-PUB-180223-1; (mislocalised) WT + MO1-cntrob ZDB-PUB-180223-1
- cygb2 (cytoglobin 2): (determination of left/right asymmetry in lateral mesoderm decreased process quality) cygb2<pt801a/pt801a> (AB) ZDB-PUB-231215-10; (right side mislocalised) cygb2<pt801a/pt801a> (AB) ZDB-PUB-231215-10
- dand5 (DAN domain BMP antagonist family member 5): (increased amount) dand5<a204/a204> (AB/TL) ZDB-PUB-181118-19; (right side mislocalised) dand5<a204/a204> (AB/TL) ZDB-PUB-181118-19; (left side mislocalised) dand5<a204/a204> (AB/TL) ZDB-PUB-181118-19
- dmrt2a (doublesex and mab-3 related transcription factor 2a): (asymmetrical) WT + MO1-dmrt2a ZDB-PUB-070620-2
- dnah10 (dynein axonemal heavy chain 10): (mislocalised) AB + MO1-dnah10 ZDB-PUB-180531-6
- dnhd1 (dynein heavy chain domain 1): (spatial pattern) AB + MO1-dnhd1 ZDB-PUB-221203-7
- efnb1 (ephrin B1): (establishment of epithelial cell apical/basal polarity decreased process quality) WT + MO2-efnb1 + MO3-efnb1 ZDB-PUB-161110-11
- ephb3b (eph receptor B3b): (establishment of epithelial cell apical/basal polarity decreased process quality) WT + MO1-ephb3b + MO2-ephb3b ZDB-PUB-161110-11
- ephb4b (eph receptor B4b): (determination of left/right asymmetry in lateral mesoderm decreased process quality) TU + MO2-ephb4b ZDB-PUB-160612-7; (right side mislocalised) TU + MO2-ephb4b ZDB-PUB-160612-7; (left side absent) TU + MO2-ephb4b ZDB-PUB-160612-7
- etsrp (ETS1-related protein): (decreased amount) WT + MO1-etsrp ZDB-PUB-200403-219; (decreased amount) etsrp<y11/y11> ZDB-PUB-200403-219
- fer (fer tyrosine kinase): (spatial pattern) AB + MO3-fer ZDB-PUB-171124-4
- fev (FEV transcription factor, ETS family member): (decreased amount) fev<zf501/zf501> ZDB-PUB-200403-219
- foxc1a (forkhead box C1a): (spatial pattern) foxc1a<ua1017/ua1017> (AB) ZDB-PUB-210204-1; (decreased amount) foxc1a<nju19/nju19> ZDB-PUB-171123-5
- foxo1a (forkhead box O1 a): (cell population proliferation decreased occurrence) pd24Tg + MO2-foxo1a ZDB-PUB-170105-5; (cell population proliferation decreased occurrence) pd24Tg + MO3-foxo1a ZDB-PUB-170105-5
- fsd1 (fibronectin type III and SPRY domain containing 1): (right side mislocalised) AB + MO2-fsd1 ZDB-PUB-190131-1; (right side mislocalised) AB + MO1-fsd1 ZDB-PUB-190131-1
- furina (furin, paired basic amino acid cleaving enzyme a): (right side mislocalised) TU + CRISPR1-furina + CRISPR2-furina ZDB-PUB-231201-1
- galnt11 (UDP-N-acetyl-alpha-D-galactosamine:polypeptide N-acetylgalactosaminyltransferase 11 (GalNAc-T11)): (mislocalised) AB + MO2-galnt11 ZDB-PUB-180531-6
- gdf3 (growth differentiation factor 3): (mislocalised) gdf3<a164/a164> (AB/TL) ZDB-PUB-171117-8; (absent) WT + MO2-gdf3 ZDB-PUB-171117-7; (mislocalised) gdf3<a165/a165> (AB/TL) ZDB-PUB-171117-8; 1 more
- hand2 (heart and neural crest derivatives expressed 2): (decreased width) hand2<c99/c99> ZDB-PUB-000622-1
- ipo8 (importin 8): (decreased distribution) ipo8<idv8/idv8> (TU) ZDB-PUB-210520-9
- jam3b (junctional adhesion molecule 3b): (increased distribution) jam3b<sa37/sa37> ZDB-PUB-191220-3
- kdm1a (lysine demethylase 1a): (decreased distribution) kdm1a<it627/it627> (AB) ZDB-PUB-200524-19; (increased distribution) kdm1a<it627/it627> (AB) ZDB-PUB-200524-19
- kics2 (KICSTOR subunit 2): (right side mislocalised) AB/EKW + MO1-kics2 ZDB-PUB-250119-2; (mislocalised) AB/EKW + MO1-kics2 ZDB-PUB-250119-2
- klf8 (KLF transcription factor 8): (decreased amount) AB + MO1-klf8 ZDB-PUB-170720-15; (left side decreased amount) AB + MO2-klf8 ZDB-PUB-170720-15; (absent) AB + MO2-klf8 ZDB-PUB-170720-15; 7 more
- lamb1a (laminin subunit beta 1a): (bilateral symmetry) lamb1a<s804/s804> ZDB-PUB-130709-51; (mislocalised) lamb1a<s804/s804> ZDB-PUB-130709-51; (disorganized) lamb1a<s804/s804> ZDB-PUB-130709-51; 6 more
- lft1 (lefty1): (right side mislocalised) lft1<a145/a145> (AB/TL) ZDB-PUB-181118-19; (left side mislocalised) lft1<a145/a145> (AB/TL) ZDB-PUB-181118-19; (increased amount) lft1<a145/a145> (AB/TL) ZDB-PUB-181118-19
- llgl2 (LLGL scribble cell polarity complex component 2): (bilateral symmetry) AB/TU + MO1-llgl2 ZDB-PUB-130403-12
- ltbp3 (latent transforming growth factor beta binding protein 3): (tissue migration decreased process quality) pd24Tg + MO2-ltbp3 ZDB-PUB-170105-5; (tissue migration decreased occurrence) pd24Tg + MO2-ltbp3 ZDB-PUB-170105-5
- mapk10 (mitogen-activated protein kinase 10): (right side mislocalised) mapk10<n5/n5> ZDB-PUB-220331-13
- mapk8b (mitogen-activated protein kinase 8b): (right side mislocalised) mapk8b<n3/n3> ZDB-PUB-220331-13
- mapk9 (mitogen-activated protein kinase 9): (determination of left/right asymmetry in lateral mesoderm decreased process quality) mapk9<n4/n4> ZDB-PUB-220331-13; (decreased amount) mapk9<n4/n4> ZDB-PUB-220331-13
- mcamb (melanoma cell adhesion molecule b): (right side spatial pattern) TU + MO3-mcamb ZDB-PUB-170608-5; (spatial pattern) TU + MO3-mcamb ZDB-PUB-170608-5
- mcm2 (minichromosome maintenance complex component 2): (right side mislocalised) WT + MO4-mcm2 ZDB-PUB-181018-8; (determination of left/right asymmetry in lateral mesoderm decreased occurrence) WT + MO3-mcm2 ZDB-PUB-181018-8; (right side mislocalised) WT + MO3-mcm2 ZDB-PUB-181018-8; 1 more
- mcm7 (minichromosome maintenance complex component 7): (determination of left/right asymmetry in lateral mesoderm decreased occurrence) WT + MO1-mcm7 ZDB-PUB-181018-8
- myo1d (myosin 1D): (right side mislocalised) myo1d<pt31a/pt31a> ZDB-PUB-180825-4; (left side spatial pattern) myo1d<nce16c/nce16c> ZDB-PUB-240804-1
- myo1g (myosin IG): (left side spatial pattern) myo1g<nce18b/nce18b> ZDB-PUB-240804-1; (left side decreased amount) myo1g<nce18b/nce18b> ZDB-PUB-240804-1
- nme3 (NME/NM23 nucleoside diphosphate kinase 3): (right side mislocalised) WT + MO2-nme3 ZDB-PUB-180817-1; (right side mislocalised) WT + MO1-nme3 ZDB-PUB-180817-1
- noto (notochord homeobox): (mislocalised) pd24Tg + MO3-noto ZDB-PUB-130709-51; (bilateral symmetry) pd24Tg + MO3-noto ZDB-PUB-130709-51
- npas4l (neuronal PAS domain protein 4 like): (decreased size) npas4l<bns59/bns59> ZDB-PUB-160716-21
- numb (NUMB endocytic adaptor protein): (mislocalised) AB + MO5-numb ZDB-PUB-180531-6
- pacrg (PARK2 co-regulated): (mislocalised) AB + MO1-pacrg ZDB-PUB-180531-6
- pard6gb (par-6 family cell polarity regulator gamma b): (malformed) pard6gb<s441/s441> ZDB-PUB-081001-10
- pbx4 (pre-B-cell leukemia transcription factor 4): (increased distribution) pbx4<b557/b557> (AB) ZDB-PUB-160116-5
- pkd1l1 (polycystin 1 like 1, transient receptor potential channel interacting): (spatial pattern) pkd1l1<hsc117/hsc117> (AB) ZDB-PUB-230907-67; (right side mislocalised) pkd1l1<hsc117/hsc117> (AB) ZDB-PUB-230907-67
- ppp1r12a (protein phosphatase 1, regulatory subunit 12A): (actin filament bundle increased size) ppp1r12a<sq181/sq181>; s854Tg (AB) ZDB-PUB-080915-1; (mesodermal cell disorganized) ppp1r12a<sq181/sq181>; s854Tg (AB) ZDB-PUB-080915-1; (morphology) ppp1r12a<sq181/sq181> (AB) ZDB-PUB-080915-1; 1 more
- prrx1a (paired related homeobox 1a): (decreased distribution) WT + MO2-prrx1a ZDB-PUB-160725-38; (right side mislocalised) AB + MO2-prrx1a ZDB-PUB-170908-5; (cell migration decreased occurrence) WT + MO2-prrx1a ZDB-PUB-160725-38
- rnf115a (ring finger protein 115a): (mislocalised) AB + MO1-rnf115a ZDB-PUB-180531-6
- rock2b (rho-associated, coiled-coil containing protein kinase 2b): (bilateral symmetry) AB + MO1-rock2b ZDB-PUB-101201-10; (symmetry) AB + MO2-rock2b ZDB-PUB-101201-10; (bilateral symmetry) AB + MO2-rock2b ZDB-PUB-101201-10; 1 more
- sdc2 (syndecan 2): (symmetry) AB + MO5-sdc2 ZDB-PUB-130927-31; (symmetry) AB + MO7-sdc2 ZDB-PUB-130927-31; (symmetry) AB + MO4-sdc2 ZDB-PUB-130927-31
- septin15 (septin 15): (bilateral symmetry) WT + MO1-septin15 ZDB-PUB-140410-21
- setdb2 (SET domain bifurcated histone lysine methyltransferase 2): (structure) WT + MO2-setdb2 ZDB-PUB-110128-11
- socs1a (suppressor of cytokine signaling 1a): (increased amount) socs1a<ihb33/ihb33> (AB) ZDB-PUB-150312-1
- sox32 (SRY-box transcription factor 32): (establishment of epithelial cell apical/basal polarity decreased process quality) sox32<ta56/ta56> ZDB-PUB-161110-11
- spaw (southpaw): (absent) spaw<a205/a205> (AB/TL) ZDB-PUB-181118-19; (spatial pattern) AB + MO2-spaw ZDB-PUB-170908-5; (absent) WT + MO1-spaw ZDB-PUB-081110-6
- szl (sizzled): (increased width) szl<tm305/tm305> ZDB-PUB-970210-8
- taf3 (TAF3 RNA polymerase II, TATA box binding protein (TBP)-associated facto): (erythroid progenitor cell decreased amount) sd2Tg + MO1-taf3 ZDB-PUB-090929-8
- tbpl2 (TATA box binding protein like 2): (erythroid progenitor cell decreased amount) WT + MO1-tbpl2 ZDB-PUB-090929-8
- tbx16 (T-box transcription factor 16): (absent) tbx16<b104/b104> ZDB-PUB-991102-12
- tbxta (T-box transcription factor Ta): (right side mislocalised) WT + MO1-tbxta ZDB-PUB-171117-7; (mislocalised) pd24Tg + MO1-tbxta ZDB-PUB-130709-51; (bilateral symmetry) pd24Tg + MO1-tbxta ZDB-PUB-130709-51
- tctn2 (tectonic family member 2): (mislocalised) AB + MO1-tctn2 ZDB-PUB-180531-6
- tekt1 (tektin 1): (determination of left/right asymmetry in lateral mesoderm decreased process quality) WT + MO1-tekt1 ZDB-PUB-171110-3; (right side mislocalised) WT + MO1-tekt1 ZDB-PUB-171110-3
- trip11 (thyroid hormone receptor interactor 11): (spatial pattern) AB + MO1-trip11 ZDB-PUB-221203-7
- tsc1a (TSC complex subunit 1a): (bilateral symmetry) WT + MO1-tsc1a ZDB-PUB-081121-7
- vangl2 (VANGL planar cell polarity protein 2): (mislocalised) vangl2<m209/m209> ZDB-PUB-231011-53; (spatial pattern) vangl2<m209/m209> ZDB-PUB-231011-53; (right side mislocalised) vangl2<m209/m209> ZDB-PUB-231011-53
- wtip (WT1 interacting protein): (right side mislocalised) AB + MO2-wtip ZDB-PUB-160804-11
- zeb1a (zinc finger E-box binding homeobox 1a): (tissue migration decreased occurrence) pd24Tg + MO3-zeb1a ZDB-PUB-170105-5; (tissue migration decreased process quality) pd24Tg + MO3-zeb1a ZDB-PUB-170105-5; (tissue migration decreased occurrence) pd24Tg + MO2-zeb1a ZDB-PUB-170105-5; 1 more
- znf703 (zinc finger protein 703): (right side mislocalised) WT + MO1-znf703 ZDB-PUB-150904-15

Further genes annotated to more specific terms (31):
acvr1l, ajuba, atf3, dre-mir-462, dre-mir-731, drl, etv5a, fgf8a, fibinb, gata5, gpr161b, hey2, isl2b, itgb1b, itpr1b, lrrc15, nkx2-5, osr1, pdgfra, pdlim7, plcb2, rangrf, rap1b, scube1, smarcc1a,
tbx1, tbx20, tmem88a, ube2ib, wnt2ba, zbtb4
